# Activation of GABAB receptors

Organism: Rattus norvegicus
Source: Reactome, Enrichment Map gene sets
Note: members projected from human orthologs

Genes (40):
Adcy1 Adcy2 Adcy3 Adcy4 Adcy5 Adcy6 Adcy7 Adcy8 Adcy9 Gabbr1 Gabbr2 Gnai1 Gnai2 Gnai3 Gnal Gnat3 Gnb1 Gnb2 Gnb3 Gnb4 Gnb5 Gng10-ps1 Gng11 Gng12 Gng3
Gng4 Gng5 Gng7 Gng8 Gngt1 Kcnj10 Kcnj12 Kcnj15 Kcnj16 Kcnj2 Kcnj3 Kcnj4 Kcnj5 Kcnj6 Kcnj9

Identifier: 10184669
